Transcription factor: ZNF577 (zinc finger protein 577)
Species: Homo sapiens
Database: ChEA3 tissue library, skin
Content: genes co-expressed with the factor in samples of this tissue

Co-expressed genes (300):
SEPTIN14P21, RP4-654C18.1, RP11-243J16.8, EEF1B2P8, HNRNPA1P5, RPL35P6, TUBB8P2, RP11-608O8.2, RP11-697N18.3, RP11-224O19.4, CAB39P1, RP11-1396O13.2, RP11-271K11.6, RP13-1056D16.2, ZBTB35, PRDM15, MTCYBP29, AKIRIN1P1, RP11-569A2.2, AC010733.5, DLL4, DTWD1, PRKY, ZGRF1, TMEM186,
ENPP7P3, AC006978.6, MAP3K13, RP11-632K20.8, LCTL, ZNF83, NOSTRIN, C18orf32, OGN, MRE11P1, CBX5P1, ARGLU1, MTCYBP14, RP11-329J18.4, VAMP4, CSNK1G1, CSPP1, EXOSC9, ZCCHC7, ALDH1L1, FBXL13, RUMY3, SNX14, C1orf54, ABC7-42404400C24.1,
PUS10, SLC22A15, CRYGS, RPS2P44, C8A, CH17-478G19.2, BTF3L4, SNRPCP19, RYR3, DEPDC4, ZNF714, RPL12P43, RP11-709A23.2, CH17-262O2.2, CENPE, CSTF3, POPDC2, TLCD4-RWDD3, UNC50, CLK1, FBXO22, HAUS3, CEP112, SLX4IP, CCDC191,
ELMOD3, RP11-64C12.3, STAM2, SENP7, PGM2L1, MTRF1, AK7, UBE2CP4, ZC2HC1A, CCDC82, TLNRD1, AC083875.2, TRA2A, IFT70B, TMEM50B, GPATCH2L, GPR18, RSRP1, RBM25, IGSF6, CTC-281F24.3, VPS8, MIOS, AHSA2P, SOCS5P5,
ULK4P2, LPIN1, RPL13AP6, HNRNPH1, ZNF439, PLGLB1, TCEA1P4, C2orf69, CCL28, EID3, HECA, RP3-472M2.2, ALG10B, ZNF273, MPIG6B, SLC47A1, ZNF677, SPAG16, SPRYD7, RAB18, ST18, CH507-9B2.9, LUC7L3, CTD-2287O16.1, ACADL,
RGS13, NACA4P, BAG5, OGFOD1P1, CFHR1, SRRM1, C1orf56, TTF2, SRGAP2C, GABPB2, ZFP14, N4BP2L1, UVSSA, MAPK8, CMC1, PCMTD1, GGNBP2, PSMG4, MMS22L, TRMT9B, RP11-268I9.1, C10orf88, PPIL3, MOSPD2, UBE2B,
FBXW7, GCFC2, ARHGAP12, KATNBL1, CACNB2, NDUFA5, HMGN3, RIOX2, SNIP1, TMBIM4, EIF3EP2, GUSBP3, TRAPPC2, TMEM168, STXBP3, CLDN16, CTB-50L17.14, POM121L7P, SS18L1, CNTNAP3, METTL6, PCDHGA8, BDH2, COX20, NADK2,
ZNF681, ZFAND6, BEND2, ATXN7, GLB1L3, TVP23C, EVI5, SLC71A3P, ABHD18, MOB1B, TRIT1, NEIL1, ZNF345, RP11-154D6.2, AC073052.1, SRP19, EEF1AKMT2, HDIP1, PDCD4, MRE11, TP53TG3E, ZNF540, PIWIL1, RBM26, BKGD,
CD300LG, CBR4, SLC12A3, C1orf210, MYLK4, MBIP, MRFAP1L1, CTC-432M15.3, BTNL9, ETFBKMT, MANSC1, CCDC152, MRPL42, KIF21A, GATM, SMIM14, TFAP2C, NAPG, H3-3B, OTUD1, IQANK1, PLAGL1, CARF, STRC, RAB40B,
LINC02210, RPS14P4, RUNDC3B, EIF4E, RUMY4, MAP4K5, HELLS, TULP4, YAF2, TTC32, CARD8, YTHDC1, RP11-745A24.1, WBP4, PLEKHD1, LRIT2, ZNF226, RWDD3, PTPRQ, FAM153B, RAB1A, CNTNAP3B, SLC39A11, IKZF5, GPBP1L1,
ZRANB2, RUMY1, PHYHIPL, FAM204A, CNTD1, NACA3P, REST, RP3-382I10.7, RPL23, ID4, LRRC75A, MYO18A, G2E3, CA13, RP11-451O18.1, AC025335.1, CLDN8, PRPF39, RP11-1264N5.1, PANK1, CFAP68, ZNG1F, GABARAPL2, LNPK, L3MBTL4,
C1orf52, MEAF6, LRIG2, ZBTB25, CTD-2290C23.1, VPS36, SLC35A1, C5orf15, KLF8, RP11-44D5.1, SEC16B, RP11-569G9.7, PRKAB1, CYP17A1, USP6, ZNF225, PCMTD2, NPY1R, COX11, AADACL2, RERG, AL928654.7, NME9, CDC37L1, FAM133B
